GeneRIF Biological Term Annotations
Organism: Homo sapiens
Source: Harmonizome
Statements describing functions of genes distilled from biomedical publications

## g1607gg
Genes: MMP1, MMP12

## betaarretin
Genes: GRK2, ARRB1, ARRB2

## lipoperoxidation
Genes: PPARA, PPARD, PPARG, SOD1

## mdamb435s
Genes: CD44, CDH1, CST6, KCNH2, MMP14

## rs2736100tg
Genes: IL6, TERT

## v1532i
Genes: BRCA2, RAD51

## sugarphosphate
Genes: NFYA, NFYB, NFYC

## smns
Genes: GEMIN2, PTEN

## beta6a3gluval
Genes: HBA1, HBB

## liquefied
Genes: SEMG1, SEMG2

## leanoverweightobese
Genes: ITLN1, RARRES2

## ovol2
ovo-like zinc finger 2.  (NCBI Entrez Gene Database, 58495)
Genes: MYC, NOTCH1, OVOL1, OVOL2, OVOL3

## nppc
natriuretic peptide C. The protein encoded by this gene is proteolytically processed to form a secreted hormone of the natriuretic peptide family. The encoded hormone regulates the growth and differentiation of cartilaginous growth plate chondrocytes and may also be vasoactive and natriuretic. [provided by RefSeq, Sep 2011] (NCBI Entrez Gene Database, 4880)
Genes: NPPC, NPR3

## chemicallydamageddna
Genes: MSL1, NUPR1

## fhf
Genes: FAS, FGF12, TNF, TNFRSF1A

## layerspecific
Genes: ACAN, CHRM2, CHRM3, CHRNA7, CYP27B1, VDR

## largeartery
Genes: CRP, CYBA, NGB, NQO1, PLA2G7

## prohypertrophic
Genes: ADRA1B, ARRB2, BMP10, JPH2, PDE4D, TCAP

## his362
Genes: BAAT, MAPT

## megakaryoblasts
Genes: ITGA4, ITGA5, STMN1

## pp2ab56delta
Genes: BCL2, CDC25C, CDK1, PPP2R2B, PPP2R5D

## orp1l
Genes: DCTN1, DNAH12, OSBPL1A, RAB7A, RILP

## mineralisation
Genes: ENPP1, IBSP, IGF1

## anthracyclinecontaining
Genes: PLAU, SERPINE1, TOP2A

## daam2
dishevelled associated activator of morphogenesis 2.  (NCBI Entrez Gene Database, 23500)
Genes: DAAM2, FMN2, FMNL3, MIR335

## plateletreduced
Genes: F8, VWF

## raftlike
Genes: ABCC1, APP

## pseudoelr
Genes: CXCR2, MIF

## antigalectin9
Genes: HAVCR2, LGALS9

## atac
Genes: DR1, KAT2A, KAT2B, TRAPPC2, XCL1

